Organism: Homo sapiens
Source: miEAA, GO Annotations indirect mature

microRNAs (58):
hsa-miR-1-3p, hsa-miR-100-5p, hsa-miR-1246, hsa-miR-1248, hsa-miR-129-5p, hsa-miR-1290, hsa-miR-1291, hsa-miR-1292-3p, hsa-miR-1298-5p, hsa-miR-146a-3p, hsa-miR-148a-3p, hsa-miR-18a-3p, hsa-miR-301a-5p, hsa-miR-301b-5p, hsa-miR-30a-5p, hsa-miR-31-5p, hsa-miR-3134, hsa-miR-3152-5p, hsa-miR-3167, hsa-miR-324-3p, hsa-miR-328-3p, hsa-miR-330-5p, hsa-miR-338-3p, hsa-miR-3921, hsa-miR-4273,
hsa-miR-4297, hsa-miR-4327, hsa-miR-4502, hsa-miR-4530, hsa-miR-4534, hsa-miR-4537, hsa-miR-4653-5p, hsa-miR-4668-5p, hsa-miR-4685-5p, hsa-miR-4740-3p, hsa-miR-4774-3p, hsa-miR-4778-3p, hsa-miR-494-3p, hsa-miR-515-5p, hsa-miR-519d-5p, hsa-miR-519e-5p, hsa-miR-520d-5p, hsa-miR-524-5p, hsa-miR-5581-5p, hsa-miR-5586-5p, hsa-miR-561-3p, hsa-miR-5690, hsa-miR-597-3p, hsa-miR-6077, hsa-miR-646,
hsa-miR-6499-3p, hsa-miR-6775-3p, hsa-miR-6837-5p, hsa-miR-6851-3p, hsa-miR-7-5p, hsa-miR-744-5p, hsa-miR-8082, hsa-miR-876-5p

microRNA set: Tapasin-ERp57 complex (GO:0061779)
